# embryonic eye morphogenesis

Organism: Homo sapiens
Source: Harmonizome dataset GO Biological Process Annotations 2025
Set type: biological process
Association: gene-biological process associations from curated gene annotations
Measurement: association by literature curation

The process occurring in the embryo by which the anatomical structures of the post-embryonic eye are generated and organized. (Gene Ontology, GO_0048048)

Genes (10):
MFAP2 TBX2 ALDH1A3 TH KDM2B FBN2 EFEMP1 FBN1 MFAP5 RARG

Link: http://amigo.geneontology.org/amigo/term/GO:0048048
